# positive regulation of lipid transport across blood-brain barrier (GO:1903002)

Organism: Homo sapiens
Source: miEAA, GO Annotations indirect mature

microRNAs (3):
- hsa-miR-199a-3p
- hsa-miR-199a-5p
- hsa-miR-1908-5p
